Phenotype: cell cycle progression through the G1/S phase transition: increased rate
Species: Saccharomyces cerevisiae S288C
Database: Saccharomyces Genome Database phenotype annotations
Description: Progression of cells from G1 phase to S phase of the mitotic cell cycle.

Genes whose perturbation gives this phenotype (2):
- BRE1 (E3 ubiquitin-protein ligase BRE1): null, classical genetics PMID:15632126
- CIP1 (Cip1p): null, classical genetics PMID:27005485
